# probenecid

Organism: Homo sapiens
Source: DSigDB
Evidence: PubChem bioassay activity

Targets (2):
- AR (androgen receptor): Potency 26.6032 uM
- ESR1 (estrogen receptor 1): Ratio Potency (uM) 4.2485 uM; Potency 4.7716 uM
